# Sleep Wake Disorders

Organism: Homo sapiens
Source: DisGeNET, all sources
Class: Mental or Behavioral Dysfunction

Score 0.3 or more (7):
CHRNA4, CHRNB2, HTR7, IL1B, POMC, SLC6A3, BHLHE41

Score below 0.1, mostly text-mined (5):
HCRT, PSG5, PER3, PER2, CLOCK

UMLS: C4042891
